# rno-miR-878

Organism: Rattus norvegicus
Source: miRDB v6.0
Method: targets predicted by MirTarget, scored from 50 to 100; a score above 80 is most likely real

Predicted targets, score 80 to 90 (38):
Ctbs Zfp292 Klf3 Tank Atg4d Zzz3 Gpr68 Acsm2 Zfp157 Ca13 Glcci1 Npy1r Fam227a Timm9 Pex12 Mbnl3 Lurap1 Eipr1 Uxs1 Pabpn1 Upk3a Lmnb2 Ereg Hoxb13 Peds1
Hnrnpd Hcrtr2 Nrip1 Gcnt1 Fem1c Hdlbp Ceacam3 Myt1 Slc8a1 Pafah1b1 Arl8b Tomm70 Ywhag

Predicted targets, score 90 to 100 (10):
- Ybx3 (Y box binding protein 3)
- Tox3 (TOX high mobility group box family member 3)
- Cops2 (COP9 signalosome subunit 2)
- Cask (calcium/calmodulin dependent serine protein kinase)
- Hikeshi (heat shock protein nuclear import factor hikeshi)
- Cyp3a23-3a1 (cytochrome P450, family 3, subfamily a, polypeptide 23-polypeptide 1)
- Rnf2 (ring finger protein 2)
- Lrrc49 (leucine rich repeat containing 49)
- Hsp90b1 (heat shock protein 90 beta family member 1)
- Syt4 (synaptotagmin 4)
